Narrow jaw
Homo sapiens, DisGeNET, all sources

UMLS: C4021066
Class: Finding

Score 0.1 to 0.3 (11):
- CHAT (choline O-acetyltransferase)
- COL13A1 (collagen type XIII alpha 1 chain)
- MYO9A (myosin IXA)
- SLC18A3 (solute carrier family 18 member A3)
- SLC25A1 (solute carrier family 25 member 1)
- SNAP25 (synaptosome associated protein 25)
- VAMP1 (vesicle associated membrane protein 1)
- CCNK (cyclin K)
- SLC5A7 (solute carrier family 5 member 7)
- SYT2 (synaptotagmin 2)
- AGRN (agrin)
